Organism: Homo sapiens
Source: ChEA3 tissue library, all tissues
Content: genes co-expressed with the factor in samples of this tissue

Co-expressed genes (300):
HNRNPU, SRSF10, SMG1, FUBP1, TRA2B, G3BP1, NAA15, ZNF451, NUFIP2, RIF1, BCLAF1, CEP295, OGT, CNTRL, SFPQ, WDR36, MMS22L, TIGD1, HEATR1, SRSF3, CPSF6, DCAF10, MTCYBP16, XPO1, MDN1,
PPAT, MZT1, SMG1P3, SMG1P1, SF3B1, BLOC1S6, ZNF121, RBM15, PAICS, CENPL, DHX15, CHD1, CNOT10, XRCC2, VDAC2P2, DCP2, ABCE1, NOL11, LBR, BIRC6, HELLS, MICU2, PHC3, NUP155, RP3-340B19.2,
SRSF2, GNAI3, GPATCH2L, SMAD2, PRPF40A, RBM39, HERC4, MYSM1, HNRNPC, RPAP2, NPM1, MAPK1IP1L, CNOT1, IREB2, HAPSTR1, SMC4, TCERG1, NAA25, XRCC5, U2SURP, EIF4E, NHLRC2, DNAJC10, NDUFAF7, PAXBP1,
TOPBP1, REL, HNRNPA2B1, TICRR, AMD1, DMTF1, USP15, HNRNPA1, ASPM, ALG10B, CCNT2, NUP54, FAM241A, ARHGAP11B, RANBP2, TOP2B, WASH5P, ZNF507, EIF3E, MIER1, PLK4, KIF14, TMPO, KNTC1, MRE11,
DDX3X, HELZ, HSPD1, BTAF1, SLC38A1, RP11-247I13.6, NUP107, GTF2H2C, PRKDC, DEPDC1, ZKSCAN8, NUP160, STIL, SYNCRIP, ZNF460, GTF3C4, CCT8, HAUS6, JMJD1C, CSE1L, HNRNPDL, TPR, GINS1, DIS3, NCAPG,
GMPS, WDR43, MORC4, ZNF24, DDHD1, ZRANB2, SLC16A1, DR1, POLA1, HNRNPR, GALNT7, ANAPC1, SERBP1, MDM4, NUP58, RFC3, TERF1, CBX5, KIF23, ATAD5, WRN, KIF20B, GART, PNRC2, RFX7,
NUP153, NASP, DNM1L, ZNF92, LDHB, ICE2, DENND4A, KIAA1328, ILF2, SUZ12, NONO, TPP2, PARP8, ASCC3, CEP135, NUP35, ARID1B, ZC3H11A, CLN5, TTF2, NUP205, ARHGAP11A, NUP50, USP37, RBBP4,
ZNF519, ZNF551, UTP20, QTRT2, CLEC2D, EIF3M, SREK1, SRSF1, ZFX, NUP133, ATM, RBMX, FANCI, BLM, IL9RP3, MAD2L1, IARS1, ROCK1, RAD18, BCAT1, PTAR1, GPBP1, RBM12, ZNF587B, WDR3,
PSME4, SP3, RFWD3, DNAJA2, SKIL, USP24, SLC9A7, THADA, C18orf54, C21orf91, SHPRH, FANCD2, FCRL3, ATP9B, NDC1, EIF2S3, NAP1L1, BUB1B, CHML, ZNF281, NUDT21, STXBP4, STK26, UBE2D3, NUSAP1,
ENAH, PPP6R3, KIF11, MCTP2, KHDC4, SUPT16H, L1TD1, ZNF814, VPS13B, FBXO22, ECT2, THOC1, NOL8, ALG8, AHCTF1, BUB3, URB1, MCM8, CTDSPL2, TOP2A, ZMYM2, TFAM, SRSF7, MTHFD2, NR2C2,
PIKFYVE, SCAF4, AC125238.2, DHX9, ZC3H14, SINHCAF, TARS1, SIN3A, NFE2L3, TRIM59, LIN54, FAR1, EPRS1, MGA, ATP11B, ZNF678, SPG11, ZNF587, SLC25A36, ARL5B, ZNF383, DCAF16, DDX17, NOLC1, ORC1,
NPAT, CEP192, THUMPD1, HELB, SF3B3, RO60, DLD, PCF11, ZNF620, GTPBP4, FAM76B, NKTR, CREB1, RLIM, MPHOSPH9, CCNG1, EXO1, EIF2A, ATR, SCAF11, MSH2, PARPBP, WDHD1, LSM12, KRR1

Transcription factor: ZNF207 (zinc finger protein 207)
